Organism: Homo sapiens
Source: SignatureDB (Staudt laboratory)

Genes (125):
AARS1, CRYBG1, ALDH2, ALPK3, APBB3, APOBEC3G, ARID3A, ASNS, ASS1, ATF4, ATF5, ATXN2L, BACH1, BCL7A, BMI1, BMP1, BMP7, BNIP3L, BTG2, BUD31, CAMK1, CARS1, CCDC28A, CD22, CD27, CD6, CDKN1A, CEBPB, CIRBP, CKB, CLCN6, CLIC4, CPNE5, CSNK1G2, MIA2, CUX1, CYB561D2, CYTH1, DAAM1, DDX46, DECR1, EIF1, ERCC2, FCER2, GBF1, GCDH, GCHFR, GPLD1, HAX1, HDAC5, H2BC6, HMGA1, HNRNPA3, IDH2, IGHG3, IGHM, INS, IRF2, ISG20, ITGB3BP, KANK1, KHSRP, MTCL2, TMEM131L, KIF2C, KLK3, LAPTM5, LCK, BORCS8-MEF2B, IRAG2, MAG, MAP1LC3B, MARS1, MGST2, MPPED1, MT2A, MTHFD2, MTX1, MUC3A, NCOR1, NFE2L1, PCBP3, PCK2, PDCD4, PDE6D, PHGDH, PICK1, PLXNB2, PNOC, POU2F3, PPP2R5C, PRELP, PSAP, PSPH, PYCR1, RAB3GAP1, RASGRP3, RERE, S100A11, SARS1, SHOC2, SLC1A4, SLC1A5, SLC3A2, SLC43A1, SLC6A11, SPAG9, SSR2, ST3GAL4, ST6GAL1, SURF1, SWAP70, TFF3, TMEM131, TNNT1, TRAPPC6A, TXNIP, UBE2N, UBXN1, UNC119, VPS39, WARS1, XPOT, YARS1, ZMYND8

Set: LEUCINE STARVE UP
